Phenotype: liver cirrhosis
Species: Mus musculus
Database: Mouse Genome Informatics, Mammalian Phenotype annotations of single-gene genotypes
Description: liver disease in which the occurrence of fibrotic nodules cause diffuse damage to parenchymal cells, disruptions in microcirculation, vascular anatomy and hepatic architecture, resulting in hepatic dysfunction and ultimately, hepatic failure
Identifier: MP:0003046
Synonyms: hepatic cirrhosis
Parent terms: is a abnormal liver morphology

Genes whose perturbation gives this phenotype (6):
- Abcb4 (ATP-binding cassette, sub-family B member 4): Abcb4<tm1Bor>/Abcb4<tm1Bor> PMID:25478810
- Amfr (autocrine motility factor receptor): Amfr<Gt(IST12797A11)Tigm>/Amfr<Gt(IST12797A11)Tigm> PMID:25789613
- Atp7b (ATPase, copper transporting, beta polypeptide): Atp7b<tm1Tcg>/Atp7b<tm1Tcg> PMID:10441329; Atp7b<tx-J>/Atp7b<tx-J>; Atp7b<tx>/Atp7b<tx> PMID:2845190
- Relb (Relb proto-oncogene, NFKB subunit): Relb<shep>/Relb<shep>
- Sec61a1 (SEC61 translocon subunit alpha 1): Sec61a1<m1Gek>/Sec61a1<m1Gek> PMID:19934005
- Trp53 (transformation related protein 53): Trp53<tm1.2Awbr>/Trp53<tm1.2Awbr> PMID:21411755; Trp53<tm1.2Awbr>/Trp53<+> PMID:21411755
